Transcription factor: NAC058 (AT3G18400) (part 2 of 4)
Species: Arabidopsis thaliana
Database: AGRIS AtRegNet

DAP-seq targets, PMID 27203113, continued:
AT1G42480, BOA, NAC047, AT5G57060, AT3G10015, CXE16, TBL9, AT3G33058, CaS, AT3G60750, AT1G73760, PDK1, LPPepsilon1, AT5G11970, AT2G45315, AT5G25500, AT2G47670, AT5G02420, U49.1, IQD13, AT3G50835, ABCA2, AT4G11945, AT1G17270, AT1G26290,
AT3G04350, AT4G01960, AT3G10912, AT3G42717, GAPB, TPR2, AT2G38000, TKPR2, AT5G19840, AT3G28570, RBL2, AT3G55710, AT5G65240, PEX11C, UGT76C1, AT5G53650, ERF38, AT2G29370, AT4G02660, CPR5, UBP5, AT4G17410, AT2G30460, TMAC2, MYB49,
AT2G12325, AT5G01445, PUM9, AT5G05050, AT5G61100, AT1G58230, AT5G61290, HB1, AT2G39870, AT3G54410, AT4G19820, AT2G47010, AT2G24800, UGP3, PHB7, AT4G02000, AT5G47510, AME3, AT3G28510, IQD26, CRT1a, AT3G05640, AT4G34215, AT3G01319, AT3G25030,
CESA2, AT3G27480, MIR166d, PAB6, AT4G13265, APO1, AT3G59180, AT1G62305, AT3G13686, PRA1.F1, SIEL, AT4G14650, LACS8, PRR3, CYP71B31, MIR393b, AT3G58420, OFP14, AT1G19470, ABC4, emb2731, AT1G64820, SCRL23, AT3G09450, AT1G02630,
AT2G18890, AT3G14320, AT4G20790, AT5G19870, AT1G21973, AT2G16668, DEX1, AT1G62170, DUF 10, AT5G10650, AT2G45220, ROPGEF7, AT5G57460, SIP4, AT2G01400, AT4G38060, AT3G43930, AT3G02250, AT3G15200, AT5G43870, AT5G60350, CLE7, RLK, AT1G36095, AT5G47940,
C/VIF2, AT1G26640, AT5G42050, AT4G36390, AT1G06860, AT4G11690, AT1G61660, AT1G23520, AT4G31330, AT5G10770, FAB1B, AT1G20740, AT1G23710, NRT2.3, AT3G28020, XTH20, TPS1, AT5G19095, DELTA-TIP, RWA1, AT4G25386, NTF2B, AT1G53560, TRFL4, MIR863,
AT2G02400, AT1G14730, AT1G68630, AT1G09500, AT2G28605, AT5G50840, AT2G03915, AT4G35680, AT1G31355, AT3G18950, AT4G31320, AT1G57590, ILR3, CDT1, AT5G66970, AT3G27965, AT1G01570, AT4G22770, AT2G17050, AT5G41750, AT3G50270, WRKY55, CYP702A7P, UMAMIT4, AT1G78210,
AT3G60440, ATPXG2, AT5G47530, ICK6, AT3G53840, rps15ae, CYP71B21, PSY1R, NAC101, AGL55, sks14, PSD3, ARAC5, AT1G17744, Kin3, AT4G13590, AT5G38005, ANNAT1, AT5G54010, AT2G15880, AT3G56410, AT4G05360, AT1G76360, AT1G09260, AT1G66100,
ICK3, HMT2, AT1G30755, ERD7, NRT1.8, VSP1, AT1G70630, AT2G04280, AT5G28073, AT5G53420, PHT1;2, PHB, AT5G37445, CYP86C1, AT3G25670, AT1G43665, AT1G35320, AT1G77682, AT1G43030, RABG1, AT1G50120, AT1G49520, AT3G59640, AT3G17080, AT4G04980,
AT5G25102, AT2G20360, AT5G41530, AGL83, LCR15, AT3G21660, RIP5, AT3G57680, AT2G38950, B73, eIF6B, AT2G25330, GRP9, SWEET11, AT5G23180, AT5G07850, AT1G22660, AT3G07230, AT1G34330, AT1G14300, ABCD1, AT1G27590, AT2G15760, AT1G62835, AT4G35655,
PMEPCRF, MAP70-4, AT3G54120, AT1G28660, CYP76C1, UPB1, AT4G19740, AT5G41890, CEG, AT1G33607, AT3G15480, AT3G45940, TIP2, AT3G53100, AT2G42930, AT1G70390, AT1G77780, ARPC1B, AT5G24260, HSFA6A, AT2G43030, ACS6, AT1G23500, DDF1, WRKY17,
AT4G25740, AT1G47340, AT5G07090, AT1G35990, AT1G18390, AT5G35570, AT4G11845, AT3G11280, AT4G25580, AT4G34600, CH1, AT1G77655, PTR4, PAB7, AT4G34560, AT5G26630, AT3G49510, AT3G19240, AT3G22104, AT5G53635, AT5G10040, AT4G22110, EMB1467, AT4G05475, QUL1,
AT1G10900, PORB, AT1G34480, AT2G05490, AT3G26540, AT1G56540, AT5G62840, STI, AT2G04680, AT5G55660, PSL4, HEXO3, LTI65, AT1G72420, AT5G24830, RAV2, AT4G17310, AT3G48380, AT5G37175, AT4G21770, AT2G14255, AT3G01030, AT3G01660, DOF4.5, AT1G77746,
AT3G11930, LECRKA4.1, RR19, AT1G74870, AT1G32860, AT4G27052, IDL1, CCoAOMT1, MIR406, SMG7, AT1G11090, AT1G19130, AT1G29080, AT1G64625, CGR3, AT4G06496, AT1G02470, AT3G25590, AT1G23270, AT4G16930, AT1G65920, AT1G57810, AT3G09160, BPEp, AT5G01215,
PDIL5-1, ARI10, AT5G16286, AT5G24810, AT4G14370, AT3G13910, WRI4, AT1G73850, AT2G30540, AT3G52870, AT1G79470, AGD1, AT5G45500, AT2G19806, RD21A, UBC16, AT1G60320, AT1G30710, ATHB13, AT3G05858, AT1G60783, AT1G30845, AT4G28890, AT3G29767, AT1G62630,
TH8, AT1G02770, AT3G47021, AT4G09587, CYP96A1, AT3G52980, AT3G08762, TBL1, ATG8D, RALFL29, AT3G21300, AT1G10400, AT1G29710, AT2G25380, AT3G28170, AT3G24210, PLT1, AT4G24290, SSI2, AT5G47330, AT3G46770, AT2G42780, MTHSC70-2, SWEET7, PYE,
AT5G16500, AT5G32850, AT1G68500, BGAL12, JAL23, AT5G10310, AT5G60580, LBD41, AT4G20820, SRS5, NRT1.1, BIP2, AT3G26440, ZAT11, AT1G68568, AT1G14240, AT3G19360, RKD2, AT1G27060, AT2G36360, AT1G43600, AT1G33600, APK, scpl48, AT2G27520,
AT5G48060, ADF9, AT5G02025, AT4G11730, VPS24.2, AT5G24940, AT3G29300, JMJD5, ABCA12, AT5G66607, AT5G03180, AT4G34380, AAP4, AT1G20820, AT1G24270, WOX11, AT5G03377, AT3G07840, SUS5, LBD18, AT1G19170, CDR1, AT1G53410, AT5G55980, AT1G72430,
AT2G13128, ML4, AT1G28390, AT3G61500, AT3G42240, AT4G12220, AT1G10980, UNE1, AT1G09520, AT5G22270, AT3G05545, APG9, AT3G30300, AT3G09570, AT2G16750, APG12B, AT3G26612, PDLP4, AT5G04730, AT1G17310, AT4G34360, AT1G06750, AT2G24760, AT3G22421, AT3G61900,
AT4G01380, AT5G43175, AT2G03550, AT2G34270, AT4G36610, AT1G24430, GSTF7, GSTU23, AT5G28470, LPLAT1, PRMT10, GLR2.2, FRO5, CPFTSY, ATR, GSR2, MIR397a, AT2G26100, AT4G18660, AT1G76580, AT2G33780, AT5G46040, AT2G03740, AT3G49970, AT1G70040,
CYP708A2, AT3G48970, AT3G45670, AT5G44820, AT1G20280, AT4G14226, AT4G14970, AT4G35080, ESP1, SCPL12, AT3G12320, CYT1, AT3G32930, AT4G28800, AT3G11180, CTR1, NAS2, AT2G26450, APG8A, AT5G10730, PDLP2, AT3G44850, AT5G25040, AT3G13940, AT1G51020,
AT3G19500, AT1G06148, NAC096, AT1G31080, bHLH39, PTB1, AT5G07970, CUL3, AT1G33102, CalS7, AGP21, AT4G25890, AT4G02120, AT2G15800, PUM8, AT3G25610, MYB119, AT5G60010, AT5G20700, AT2G34740, AT2G47550, RTL1, AT3G24750, AT5G22490, AGP27,
BSK6, AT1G38430, AT5G57130, BUB3.1, AT5G48730, ILR2, AT5G63930, AT2G14095, MIPS3, AT5G18980, EC1.2, AT1G19620, AT2G03250, AT5G18780, AT3G23270, AT1G47790, AT5G05025, AT1G21920, AT5G56590, AT3G11310, TTL3, AT3G51730, HCF109, UMAMIT21, AT5G38700,
CPL1, DOR, AT4G05495, NIMIN1, AT1G32530, ERF10, OPS, DIM1A, AT3G25960, AT5G19270, ABCG29, EMB1923, AT1G52270, PUP2, RACK1B_AT, PFD5, AT3G03460, CPK24, AT4G23530, UBP25, AT3G20990, FRO3, PHT4;3, AT5G56980, AT5G64855,
HMA3, AT3G46384, AT5G33355, AT5G55450, AT1G28465, AT2G03810, GRP17, AT5G45990, DPL1, ZW9, AT5G20970, AT1G56400, AT1G15250, MORF9, BETA-OHASE 1, AT3G46890, AT5G32975, CIPK25, AT2G05115, TT4, AT2G24990, AT1G77890, AT2G32150, AT2G39855, AT5G50290,
AT3G47400, MYB20, AT1G09410, AT1G19860, AT1G45545, AT1G32160, AT3G23420, PKT4, AT4G16830, AT3G27540, AT4G29570, COBL2, RRA3, ARF16, AT5G52690, FAF1, SUVH7, DREB2A, AT4G19520, AT5G20370, AT3G52440, GLR2.3, AT1G30945, JAR1, PAP6,
AT3G24250, NEK2, AT5G50170, SK42, AT4G21950, AT2G41415, SWEET10, AT1G66890, AT2G40020, AT5G27900, AT4G01533, CPK31, AT5G38690, AT4G00305, AT2G19610, AT5G51500, AT1G11145, AT1G20100, AT2G37910, AT3G53402, AT5G35310, AT1G06890, AT2G21080, AT1G17030, AT1G27000,
AT1G29715, AT4G14225, AGP2, AT1G55530, GUN5, ATSRL1, NAC064, TPR15, AT5G13380, AT2G37470, WIN2, PSBX, AT5G49920, AT2G17064, SPPA, GSTU20, AT5G58830, CHIL, MTO2, AT4G27840, AT3G13610, AT3G25182, AT1G50100, AT1G51790, GH9C2,
AT2G44260, AT1G34570, AT1G04320, BBM, CIPK20, AT4G34220, RPB5E, ABCC15, LAF1, AT5G17120, AT2G29780, DHAR2, KMS2, UGT74D1, AT1G10610, AT1G11040, AT2G03955, DXPS3, XF1, XTH14, AT5G54820, AT1G78070, AT1G62780, GT13, BZIP27,
AT1G73610, AT5G03110, AT1G19710, GA2, MLO15, UMAMIT41, AT5G62030, AT3G50280, AT3G13340, AT1G56670, AT4G32130, AT2G34170, AT2G13460, CYP86C2, AT4G10370, AT5G54206, ARG1, AT2G29800, AT5G53600, AT1G69840, AT5G35180, AT1G69610, SPT, BGLU41, AT5G16720,
AT4G27570, AT4G22185, AT5G10080, TPP2, ALIS1, AT1G04380, BSL3, NF-YA10, EXPA17, AT1G28000, AT5G57181, AT1G64020, AT1G26540, Cand6, AT1G78940, AT3G26040, AT1G30250, PDIL2-2, TAR2, emb2734, CYP707A3, AT3G13480, EMB1290, TEM1, AT3G57640,
AT5G14470, AT2G41250, AT1G55280, AT1G52110, AT5G13880, AT1G49350, AT2G06908, AT1G08280, AT5G60070, AT5G60930, AT1G20657, TUB6, MDHAR, BCS1, ARC5, RBL5, MIR865, AT1G50870, FOLB2, CHI, sks4, RLP21, SQE3, AT5G15000, ATMYC1,
CAS1, UGT73C1, SPS2F, AT1G03740, AT5G39110, AT1G75600, PTAC18, NUDX13, PDAT, AT1G55590, AT4G12382, AT2G31930, NAC085, AT1G53100, AT4G01610, DRP4C, AT5G19370, CYP71B12, XTH10, AT1G53530, AT1G79720, AT2G38970, AT3G19400, AT3G10310, AT5G05250,
AT5G40050, AT3G60780, AT3G08030, AT1G13760, HDA14, UGE3, WRKY25, AT1G14780, AT5G54240, AT3G51050, AT3G30714, AT3G05540, AT5G55330, AT5G46510, ABCG21, AT5G61090, AT2G37435, EMB2729, AT5G35926, AT1G80150, AT5G38270, TED4, MSL2, AT1G73040, EBF2,
AT4G11385, AT1G44414, CYP705A4, AT5G65600, OBP3, AT3G58020, CHX17, AT2G42900, WRKY62, AT3G45965, AT3G13500, AT1G02650, AT5G37970, CIP1, AT4G30670, AT3G50590, PIF7, AT5G04050, AT2G36200, ZF2, AT5G09960, AT3G46901, AT2G20970, AT5G28310, AT3G03440,
AT5G62460, AT2G07213, AT1G66820, CYP81D4, HTH, IQD19, AT5G20080, AT2G27060, AT4G19045, AT4G09452, AT5G26717, BBX15, TLP1, ATSDI1, CAX3, CYP705A25, AT3G49610, AT4G10060, AT3G15140, RNS3, AT1G05030, PLL5, AT3G62336, SOT12, DREB19,
AT1G59725, RLK1, AT2G13274, MIR868, AT3G09830, AT5G06190, AT5G47710, AT1G59860, CNGC5, ASL1, AT3G44380, AT4G17840, RR17, AT5G42490, TTL2, AT1G11265, PPa5, TPS21, ALATS, TRX2, AT5G01260, AT5G65120, AT3G27095, SYP125, AT5G19151,
AT1G61230, MYB82, AT1G60240, TBP1, AT1G73710, AT2G36430, AT2G34530, AT5G36210, BAS, AT5G02460, CYP71B23, CHLM, AT1G30820, AT4G04614, AT4G23970, AT5G07820, PTB2, AT1G62500, WAKL3, AT4G37022, AT1G55265, AT5G15110, AT3G63233, AT2G07320, FKBP13,
AT1G28685, ABCB14, AT1G66880, XTH32, HYR1, IMS2, DVL21, YLS5, AT1G65780, SHR, BETA-VPE, AT2G35382, NRT2.2, AT5G37430, RABH1d, AT3G28223, ABI5, STP9, AT5G41420, AT2G16367, AT5G60720, AT2G37660, NAC050, AT3G17340, KAT1,
AT1G32920, TTN8, AT5G40460, WAK2, Hrd1B, RACK1C_AT, AT1G77220, AT1G71280, MYB26, AT5G49350, MYB30, SCRL27, NGA3, AT2G37750, CESA5, CRK19, AT2G15170, NF-YA4, AT5G49015, AT1G52390, NPH3, AT2G14661, AT5G61560, HDA18, AT5G60700,
AT3G48790, ATCES1, AT5G04760, AT1G04800, PA2, AT2G29430, AT1G60900, TRP1, AT5G25530, CP1, PERK11, AT4G10430, AT5G28776, AT3G45430, MOT1, AT3G23470, AT1G62120, AT1G07190, AT3G47530, RAB28, AT3G61390, AT3G10840, AT5G25260, AT1G31520, AT5G27037,
TPPG, AT1G50470, AT1G24420, AT1G52450, AT2G03580, MIR164c, AT5G53486, AT2G06020, AT4G10720, AT1G33120, AT2G25260, AT3G47940, AT1G14250, MIR164a, AT3G07620, AT1G70380, AT1G15670, AT4G03620, AT2G05600, AT4G35380, AT5G41310, CYCD1;1, AT4G26095, EXPA12, AT3G03920,
AT4G19360, ANX2, IDD12, UPL4, TRM3, AT3G14470, ATTPPA, AT3G23350, GRH1, HB18, RPS15, EMB1030, AT3G61290, HDG2, AT2G28580, AT1G20530, AT3G27150, cPT9, AT3G22121, APG5, SK21, AT1G34510, AT1G48280, AT3G51120, RHS14,
PSBP-1, SDH6, P5CS1, ERDL6, AT4G21705, AT3G25510, AT3G20160, AT4G28088, AT5G17510, AT4G08160, AT5G23405, AT2G03565, AT2G14090, AT3G16610, AT3G52390, NPY4, PID2, CYSD1, SHT, AT4G20362, AT1G73950, AT5G58330, AT1G14960, ELP6, AT1G66540,
CYP72A8, AT1G30760, AT2G23230, CER2, FRD3, AT3G58795, AT4G34588, NRPA1, AT3G25840, AT1G64460, AT3G23510, PUM21, AT3G43090, AT5G24040, AT5G40070, AT4G25690, AT5G22200, AT5G25840, ABA2, AT1G50580, AT2G43250, GH9B12, ACR5, AT1G44970, AT4G38690,
RALF23, AT1G53820, AT3G06180, PAS2, AT1G48953, FQR1, GDPD3, AT2G40460, AT5G50450, AT5G41800, AT3G10540, OPT7, HB-1, AT4G18930, IGMT4, TFIIB, AT4G24310, AT1G57720, AT4G05497, COP1, CYP71B24, AT5G51920, AT3G23880, AT2G42885, AT1G40470,
PUB29, MIR165b, AT1G53541, NTRC, EM1, AT1G31720, AT2G04590, AT5G18390, URH2, p24delta5, AT3G62422, AT5G57270, PKR2, WRKY65, AT1G62886, AT1G14670, AT3G23460, PUP3, AT1G78190, AT3G46340, AGO3, AT1G49015, AT2G29060, AT3G11060, CLC-A,
WRKY71, APC6, AT5G56770, AT1G42525, VRN1, CYP709B1, RK2, LBD38, AT3G46650, PLL4, AT5G44562, NIK2, AT1G71690, LIP1, AT1G15180, AT3G46280, AT3G14855, AT5G05282, GPX8, AT3G09330, AAE11, cpHsc70-2, LAC2, AT2G40560, AT5G47360,
NAKR1, DGK7, AT1G30830, HDK, AT4G33830, AT5G38344, MBD9, AT1G68526, CYP90D1, AT3G09320, AAO2, TCP16, AT4G22960, AGL72, AT2G24340, CRK32, AT5G42620, ALS3, EMB1144, AT1G79120, AT1G03620, AT1G14940, AT1G10040, AT3G26935, CYP709B2,
AT3G22937, RLP29, AT1G79520, SMO2-2, CYP707A4, EMB1793, AT1G45150, EXPA10, CKL13, NCED5, AT4G04405, AT2G04810, AT1G72700, AT1G64920, AT3G57120, AT4G02250, CYP705A8, AT4G02465, AT2G02660, AT5G67411, AT5G16960, AT5G36296, AT5G44690, AGL77, AT2G20670,
CCR1, BAT1, CYP706A6, AT5G38490, CYP71B9, RLP47, MSS1, NF-YA6, ATVPS33, CPISCA, AT3G13660, AT4G21240, SK10, eIFiso4G1, PHV, AT3G42180, AT1G20890, AT1G57565, AT5G20500, AT1G32470, AT5G35738, RIC3, AT2G22960, AT3G29572, CYP705A16,
AT2G40120, GH9B11, AT1G53260, AT2G25975, ATL5, AT1G53550, AT5G37450, AT3G58730, TUA4, AT5G24350, AT4G01023, Hrd1A, AT3G33055, AT5G64230, AT1G21140, RHS13, PIFI, TLP11, AT4G18570, AT5G16110, PTAC12, AT2G41170, AT3G28560, AT3G18900, SPA4,
HT1, AT1G35780, OPT5, AT1G60520, AT3G31950, AT1G73350, RMA1, AT3G14480, AT1G30580, TLP3, AT1G66720, AT1G14160, AT3G59300, ZPR4, AT3G09975, AT1G23150, AT5G55070, XIP1, RAN1, AT5G11412, AT5G61570, AT4G00920, AT1G37113, AT3G09850, AT5G05720,
AT2G40680, AT5G58880, AT2G25200, IDD4, CYP93D1, AT3G50620, AT4G12423, sks16, AT2G01560, AT3G23530, AT1G66630, AT1G51910, UBC26, AT1G05770, AT4G39550, AT1G55440, AT3G62260, AT5G14940, AT5G25470, AT3G49142, AT3G31365, AT3G19480, ARD3, ATG8H, AT5G61350,
AT3G60090, AT3G12850, ZFN2, LCR44, AT4G06526, PLP1, AT5G37220, TLP7, AT2G12290, AT1G60750, AT5G61620, AT5G19700, AT3G58877, AT5G49790, AT3G50390, AT4G36430, AT5G01950, STP2, HB2, AT4G20250, AT2G27080, IPT1, AT5G24210, SCPL51, VAMP727,
PTEN1, AT1G34530, MIR832, AT1G03010, AT5G53592, AT1G21070, AT2G11880, FAR8, AT2G44580, SK5, AT3G44605, GRF8, AT1G49750, AT1G67270, AT5G44417, ZFHD1, PUM19, AT1G68280, AT5G07800, AT1G49390, AT2G29020, AT3G15300, AT2G19200, AT1G04780, AT1G07025,
AT4G34170, EMB2744, AT5G14890, SEOR1, AT3G41979, iqd2, DSEL, AT4G36230, ANNAT4, AT1G33100, AT1G43835, TBL25, AT5G53830, TLP-3, PHYB, AT5G62350, AAE13, AT1G48650, AT4G33080, AT2G05812, CSLD6, MAMI, AT2G29030, EP1, AT4G02420,
CUC2, AT2G30766, AT5G19740, SAMBA, AT4G18000, PAP3, XTH11, CYP86A1, AT1G46840, AT4G18920, AT2G20100, AT1G04430, AT1G52415, AT5G27920, AT5G42290, ARF9, MIR851, SIR, AGP31, AT2G26135, TBL19, GLN1;5, AT5G03668, IAA13, AT2G46520,
AT3G49950, AT3G01311, AT3G13228, BBX9, GIP1, CHX20, AT1G10380, AT4G01455, AT5G62930, AT1G34315, AT5G12890, RBOH F, GASA2, AT4G27810, AT5G37490, AT3G27640, AT5G20950, AT3G28780, AT1G71110, MEE55, AT5G14700, UGT84A4, AT4G19390, AT1G79245, AT3G48760,
AT3G02430, GlcNAc1pUT1, IMPA-7, AT5G47950, AT4G19420, RWA4, ATPMEPCRD, AT5G17110, VTC5, AT4G14730, AT1G77930, AT4G12370, CNGC18, AT4G08090, CLE12, AT5G32605, AT3G56080, AT2G41178, AT1G09220, AT5G41780, AT4G13840, CYP82C2, Cand2, NRT1.6, AT4G29020,
BLH2, TPR16, AT5G03820, FUT11, RPN1B, IRX12, LPR1, AT1G10490, AT5G63900, AT5G56690, AT2G39300, AT1G51050, PAB1, GA1, AT1G30340, AT4G28430, AT3G13845, NAP12, AT1G43000, AT1G55430, AT3G26960, AT2G21220, AT3G09760, AT3G13898, AT3G22410,
AT3G29725, AT2G30115, AT3G18150, AT2G42460, AT4G10400, AT1G50680, SCPL7, SRF6, AT4G16640, AT5G50230, AT2G28270, ANAC026, AT4G00390, RARE1, AT1G14755, AT1G11440, UBP11, MPK16, AT4G10530, CPK29, NPR3, ASY2, AT1G29570, AT4G00200, AT1G30390,
ATG8E, AT2G28920, JOSL, AT1G67020, ALPHA-VPE, AT1G15410, AT3G05460, AT5G28515, AT1G21300, AT5G07600, MAKR5, AT2G41473, AT4G32378, AT2G18920, AT1G13605, AT1G56520, AT5G66070, AT3G47610, AT1G75210, AT1G20420, AT1G72141, BGLU3, AT3G17740, AT4G38780, AT5G65840,
AT4G27190, AT3G06780, BRCA1, AT1G04230, AAP6, AT4G30230, AT1G08750, RALFL12, TOP3A, AT5G35605, AT1G06645, AT3G58210, AT1G24110, AT5G25280, AT1G74240, AT5G32630, AT2G12320, AT2G36780, ROPGEF6, AT2G17670, AT5G56830, AT5G23710, MYB108, PLDALPHA1, GL2,
AT5G35450, AT5G09620, AT1G73200, AT2G17660, AT5G19165, AT2G40130, AT5G24790, MYB61, AT4G26400, AT5G20840, AT5G33380, AT2G46140, CBF1, MYB3, UMAMIT36, CYP72A7, AT2G03990, GATA19, AT2G36690, SCAMP3, AT3G62710, UGT71C2, PP2-B1, AT1G50980, AT3G62380,
AT3G42054, AT5G18350, AGP22, TBL13, AT4G00170, AT1G26250, AT5G40640, AT5G23390, AGP18, CYP96A14P, HAI3, AT3G47660, YUC11, AT5G44360, AT1G48400, AT4G13630, TOP1ALPHA, SADHU3-2, AT2G16050, AT1G70110, AT1G05270, AT2G28770, AT3G26890, AT1G61730, AT5G15140,
AT4G30872, ISA1, AT1G61575, AT2G16960, LSH2, VEL2, AT5G28050, AT3G33193, AT4G27390, ABCG15, AT3G28925, AT1G35570, CSLB06, AT3G44805, CYCB2;1, AT1G68845, AT1G05330, GATL3, LARP1a, ERD5, ZF1, AT5G17960, BSK4, AT5G52410, AT5G49780,
AT1G30016, MAPKKK18, AT5G46600, CUTA, GPK1, AT4G08053, LAC5, AT2G32235, AT1G23720, MYB41, CIPK17, BIM3, HMA2, AT5G42670, FLA8, AT1G54230, CHX4, LCR1, U1A, AT1G62450, AT5G45085, WPP2, DOG1, SIAR1, AT2G38660,
AT2G18490, AT1G26190, AT4G09930, AT5G37840, AT5G04000, WRKY42, AT2G41670, AT2G44010, AT1G52220, CAB2, ALG10, AT5G13350, GSNAP, UXS5, AT2G40620, AT2G46640, TBL45, AT5G45850, SHOT1, NPY5, AT1G75260, AT5G22730, AT5G14840, AT5G10160, CSTF77,
AT2G36650, MSL4, CYP76C2, CAD5, AT5G02385, AT3G15605, YSL3, AT1G50050, GRXS13, AT5G59190, ACR8, AT1G40104, AT1G23510, AT2G46494, CYP712A2, DAZ1, AT3G63290, ABCA4, HB-8, AT1G26950, SP1L5, AT3G14840, FASS, bZIP19, AT5G43920,
AT5G40981, AT1G15850, AT1G77670, AT1G73320, AT5G18840, CYP71B5, AT2G18570, AT1G59740, SRS7, AT3G12420, BUD2, HDG7, AT2G02720, SWEETIE, AT3G07150, AT5G58840, GIS, ABCG10, ELIP1, AT1G69990, AT3G17520, AT3G53140, AT4G04693, PME5, AT1G21400,
NAT7, AT4G33160, AT3G54200, DAD1, LpxA, AT4G19580, AT1G24220, AT1G70780, ELF4-L1, AT3G48550, AT3G19410, AT5G18420, AT5G02570, AT3G52270, MEE8, EXL6, AT4G16155, AT2G27540, ATM, PIF3, AT1G50770, AT2G40420, AT3G24710, PEPKR2, AT2G38240,
AT4G08596, NET2D, AT1G78640, AT1G53930, ABCG19, AT3G48195, AT1G10190, AT5G06520, AT3G46360, CLO4, KAI2, AGF1, AT4G01130, AT5G25625, iqd17, AT5G16730, MAC5C, AT3G58880, SON1, AT2G27270, IQD5, AT1G66130, AT5G40690, NiaP, AT2G42370,
HIR1, AT5G45230, AT1G62320, AT2G28130, MFDX2, ATL8, AT1G21290, AT1G72620, AT5G13900, AT2G04066, ABCA8, NCED6, AT5G13770, FLA17, AT4G10510, AtCaN2, CYP76C3, AT2G30660, AT1G21529, GLP10, AT5G13760, AT2G31210, AT2G34280, AT3G23930, CIB22,
bHLH11, AT4G09455, AT2G03410, AT5G15220, AT1G12460, AT3G20230, AT5G59050, AT2G36670, LTP12, WOX7, AT4G12160, AT3G62850, GONST4, AT1G52910, AT4G14250, AT2G30505, AT2G36325, AT3G54980, GPCR, CPK16, FUS9, AT3G23740, CPK20, scpl30, LCR66,
AT2G45600, WRKY27, UKL3, SNC1, XBAT33, CYP89A6, ALDH3F1, VSR1, BSK10, PR5, AT5G58784, QUA1, AT3G15534, SOB3, AT3G32966, AT3G06990, NCED4, AT4G16190, AT1G71015, AT2G29280, AT1G02600, LYK4, FRO1, AT1G69252, BKI1,
AT1G72100, AT4G26385, AT4G23580, AT5G26130, AT5G26250, AT5G62865, AT3G03240, ROPGEF8, DEG2, AT3G15960, CLC2, PBB1, AT4G20290, PAPS3, CYP78A5, AT4G29960, AT1G75760, AT4G27870, AT1G61880, AT2G03000, AT5G42210, AT5G67385, AT5G08305, AT3G59480, AT3G27500,
AT5G28885, PSBO2, HR1, BAN, ATDUF1, AT3G13830, MBD3, AT4G20840, GAUT2, GSL11, AT1G07050, AT5G64395, SAG21, AT3G46050, AT1G14200, AT3G14205, EMB3135, TRM27, AT3G12545, AT5G16240, IDD5, AT1G76800, CCD7, AT5G46020, JRG21,
TIF3H1, AT4G24350, AMT2, SYP81, ARO3, AT1G54010, SDP1, AT4G31620, AT1G52615, BAM6, SCPL32, AT1G75730, RHD2, AT3G42466, AT2G23321, MLO12, LBD29, AT3G50695, BNQ2, GLL22, AT1G05675, CNGC16, SS3, AT4G03490, AT2G14245,
AGL103, AT5G22080, AT2G21630, AT3G06530, AT2G40925, AT1G62075, AT2G40640, AT3G10986, AT5G26150, NAGS1, AT2G39865, AT1G34060, GATA26, AT2G20110, AT4G17480, SDP6, UGT72B3, YSL2, AT1G51440, AT4G18450, TIP1;3, AT5G25930, MIR158b, AT2G19960, AT3G47560,
CYP71B6, AT2G30600, AT1G20220, AT5G38020, AT2G35470, TBL41, AT1G72270, TIP4;1, GDC1, AT5G38250, AT4G09430, RL5, AT3G56930, GEX3, AT1G27385, ROC3, TAA1, HOG1, ERF14, AT5G38940, AT2G10265, MIR158a, AT1G20120, AT2G24255, MDH,
AT1G24212, AT5G16330, LCR31, AT3G16600, AT3G18060, AT3G42090, SVB, ALA2, BR6OX2, AT5G13240, AT1G22885, AT1G75180, BAM7, AT1G28260, SETH1, AT1G03103, AT5G56890, AT4G25310, ERF2, PP2-B6, AT3G22710, AT3G60340, AT2G27770, AT5G30490, AT3G53065,
AT2G32840, AT5G46000, PLA2-GAMMA, EDA18, AT1G23250, AT1G20240, AT1G73602, ATPUP20, AT3G26390, MBF1C, AT2G20590, AT4G24265, AT5G41491, AT3G10680, AP4.3A, AT5G44960, AT5G55790, GGPS2, AT4G00315, AT1G48070, AT3G50400, AT4G22400, AT4G35670, OST1, ATA1,
CIPK12, TRM11, AT5G50360, AT1G62370, AGO1, AT3G25485, HAI2, AT1G15680, UVR8, AT3G05741, AT1G60010, AT1G62290, BEH3, AT2G11500, AT3G11405, AT5G41250, AT2G27680, BCAT-2, PHT1;9, GR-RBP1, AT3G25795, AT3G21352, AT3G22540, AT4G21640, SDH2-1,
AT3G47180, C/VIF1, MLO6, AT2G02190, TIR1, AT3G46840, CLPS5, ABCA5, AT1G61360, AT1G60080, 5PTase12, AT2G42140, AT1G73490, AT3G20690, AT5G59450, AT4G22800, FRUCT5, RTFL3, CDKE;1, AT2G44940, AT3G50780, AT5G37732, CLL2, AT3G06880, AT5G23520,
AT5G07950, SDH1-1, ENODL9, BGAL9, AT1G65120, AT5G66440, LBA1, MKK10, LSMT-L, SBT3.3, ABCA6, ARI9, NdhM, AT5G17540, AT3G42835, TOP6B, AT3G09870, MP, AT3G54440, LYK2, AT1G53330, NDF5, AAE17, AT3G63510, NDB4,
AT5G57000, AT2G33190, SCRL25, AT2G45750, NIP3;1, ERD3, AT3G49220, hemf2, HA2, AT4G32800, AT1G27090, ACS9, AT3G13130, TPS8, AT5G48510, AT1G16025, ATBRXL2, AT3G59130, PKP-BETA1, AT1G19490, AT1G33930, UGT84A3, AT3G02910, HMG2, RER1B,
ELF7, AT1G47360, AT4G04100, AT2G33350, AT3G06170, AT1G77830, AT4G30662, LATE, AT3G29783, AT4G24015, AT1G61460, MYB23, ARF6, AT2G44020, RIC10, ABCC6, AT5G03858, AT3G31970, NAC083, AT3G11600, AT2G04290, ARPC1A, AT3G47980, CYP94D1, AT4G10520,
AT3G43670, AT1G65985, AT1G07615, AT5G54450, AT1G05615, GSTU14, AT5G46640, AT1G07728, CYP96A11, AT1G33550, AT2G30310, ARA7, AT1G62520, AT2G10130, AT3G02160, AT2G25460, GXM2, AT2G29770, AT5G56610, ARI5, WAVH1, SOS3, HB31, AT5G14850, AT5G24370,
LACS2, AT2G10710, AT2G35680, AT5G66390, SULTR2;1, AT2G22335, AGL94, AT2G19230, AT4G20080, HVA22G, HDG4, AT3G56370, AT5G55420, SDR4, RTFL15, AT1G02540, AT4G04690, AT5G56325, AT1G22410, AT1G76980, AT1G47265, CHX15, AT1G75590, AT2G34750, RLP23,
AT1G73160, RBE, AT1G06120, AT2G14110, AT1G18660, AT2G43930, AT3G24860, AT1G14040, AT5G02550, AT5G04267, LOG5, PSK6, AT2G11140, AT5G08430, WPP3, ATXR6, AT3G56280, AT5G40720, AT2G40233, TBL6, AT5G43590, CYP702A1, AT1G08125, AT3G49307, GAMMA-TIP,
IBH1, AT4G15610, AGL82, AT2G44780, AT1G26800, PHB4, IGMT5, SRF4, AT5G29015, AT1G67210, AUF1, TH1, AT2G38920, AT2G05360, AT5G62970, AT5G42010, IWS1, AT2G10460, AGP16, FRS3, AT1G50630, AT1G62030, HSP90.1, AT3G18670, AT2G34010,
AT3G50730, AT5G65166, MO1, AST91, AT3G43910, AT3G63360, AT3G08870, AT2G16730, AT5G17500, AT3G02125, PGL4, NSP5, AT3G48185, TBL26, AT1G63560, PSY1, CPK5, AT5G37340, TMO6, AT2G47360, AT1G16560, AT4G16451, AT1G16445, AT3G22080, UBP3,
AT4G04480, TET8, STP4, MYB96, EXLA3, FBA2, AT4G18900, SHP1, MIZ1, AT3G07570, AT2G11950, AT1G10410, CSLB03, AT2G30695, SKS6, AT1G69710, AT3G05620, AT4G22305, AT2G45340, AT1G04910, AT3G13980, LAC11, AT3G23480, AT5G24155, UMAMIT42,
AT5G36160, AT2G17860, AT2G34890, AT5G52280, AT3G04715, AT5G41180, AT3G10530, AT3G48346, AT5G03435, ZIP4, AT3G49305, AT4G25090, ASL5, NHX6, AT5G21950, AT3G22560, AT1G35170, ARV2, AT2G44280, RUP2, DGD1, AT1G40105, AT5G18407, AT3G03510, AT5G44710,
AT4G35150, FAR1, AT3G22700, AT4G18860, AT3G03570, AT3G45620, AT4G39615, AT1G11050, AT3G57790, AT5G25430, AT3G06390, NRPA2, AT2G01480, AT2G31410, ARCK1, AT3G16330, DIN10, DHAR3, AT2G28710, AT1G10090, AT1G34340, LBD7, AT3G05327, AT2G28090, AT4G19645,
AT4G33740, MES17, CWINV5, G2484-1, AT2G38150, AT4G33467, AT1G66710, AT1G53640, MYB28, AT1G12810, AT1G48250, AT5G35760, AT3G17540, Pol{lambda}, AT3G58860, AT5G45950, AT4G19910, NAC094, NdhT, GLIP6, AT4G04170, AT1G23037, AT4G13470, AT1G67010, AT1G70782
